Cell Cycle Checkpoints
Homo sapiens, miEAA, miRPathDB Reactome mature

microRNAs (70):
hsa-miR-6770-3p, hsa-miR-15b-5p, hsa-let-7e-5p, hsa-miR-216b-5p, hsa-miR-193b-3p, hsa-miR-503-5p, hsa-miR-195-5p, hsa-miR-652-3p, hsa-miR-1255a, hsa-miR-885-5p, hsa-miR-185-5p, hsa-miR-1287-5p, hsa-miR-6756-5p, hsa-miR-31-5p, hsa-miR-3138, hsa-miR-663a, hsa-miR-651-3p, hsa-miR-148a-3p, hsa-miR-18a-5p, hsa-miR-4507, hsa-miR-146a-3p, hsa-miR-4661-3p, hsa-miR-92a-3p, hsa-miR-192-5p, hsa-miR-100-5p,
hsa-miR-1276, hsa-miR-6766-5p, hsa-miR-3977, hsa-miR-653-5p, hsa-miR-4483, hsa-miR-208a-3p, hsa-miR-877-5p, hsa-miR-3126-3p, hsa-miR-605-5p, hsa-miR-4766-5p, hsa-miR-26a-5p, hsa-miR-92a-1-5p, hsa-miR-15a-5p, hsa-miR-423-3p, hsa-miR-5693, hsa-miR-1255b-5p, hsa-miR-6729-5p, hsa-miR-5003-5p, hsa-miR-182-5p, hsa-miR-6802-5p, hsa-miR-95-3p, hsa-miR-34a-5p, hsa-miR-1180-3p, hsa-miR-221-3p, hsa-miR-8078,
hsa-miR-223-3p, hsa-miR-215-5p, hsa-miR-144-5p, hsa-miR-16-5p, hsa-miR-376c-3p, hsa-miR-8057, hsa-miR-503-3p, hsa-miR-4649-5p, hsa-miR-24-3p, hsa-miR-3613-3p, hsa-miR-1293, hsa-miR-6839-3p, hsa-miR-615-3p, hsa-miR-324-5p, hsa-miR-6505-5p, hsa-miR-3940-5p, hsa-miR-208b-3p, hsa-miR-186-5p, hsa-miR-6822-3p, hsa-miR-760
